# laminin-311 trimer

Organism: Macaca mulatta
Source: Gene Ontology annotations
Aspect: cellular component
Evidence codes: IEA electronic annotation

A laminin complex composed of alpha3, beta1 and gamma1 polypeptide chains.

Genes annotated directly (3):
- LAMB1 (laminin subunit beta 1): part of, IEA
- LAMA3 (laminin subunit alpha 3): part of, IEA
- LAMC1 (laminin subunit gamma 1): part of, IEA

Identifier: GO:0005611
Synonyms: laminin-311 complex; laminin-6 complex; laminin-6A complex
Parent terms: is a laminin trimer
